MP_PHENOTYPIC_REVERSION
Mus musculus, MSigDB 2026.2.Mm, Mammalian Phenotype Ontology

wild-type phenotype restored from a previously characterized mutant phenotype

Exact source: MP:0003171

Members (8):
- a (nonagouti)
- Axin1 (axin 1)
- Hprt1 (hypoxanthine phosphoribosyltransferase 1)
- Kit (Kit proto-oncogene receptor tyrosine kinase)
- Mbp (myelin basic protein)
- Mitf (melanogenesis associated transcription factor)
- Myo5a (myosin VA)
- Oca2 (oculocutaneous albinism II)
